Organism: Macaca mulatta
Source: Gene Ontology annotations
Aspect: biological process
Evidence codes: IBA biological aspect of ancestor; IEA electronic annotation

Genes annotated directly (2):
- OXSR1 (oxidative stress responsive kinase 1): involved in, IBA; IEA
- STK39 (serine/threonine kinase 39): involved in, IEA; IBA

Genes annotated directly: involved in, IEA (7):
- ADAM10 (ADAM metallopeptidase domain 10)
- ADAM17 (ADAM metallopeptidase domain 17)
- CCL5 (C-C motif chemokine ligand 5)
- CCR2 (C-C motif chemokine receptor 2)
- CXCL13 (C-X-C motif chemokine ligand 13)
- WNK1 (WNK lysine deficient protein kinase 1)
- WNT5A (Wnt family member 5A)

GO term: positive regulation of T cell chemotaxis
Any process that increases the rate, frequency or extent of T cell chemotaxis. T cell chemotaxis is the directed movement of a T cell in response to an external stimulus.
Identifier: GO:0010820
Parent terms: is a regulation of T cell chemotaxis; is a positive regulation of lymphocyte chemotaxis; is a positive regulation of T cell migration
Regulates: positively regulates T cell chemotaxis
